Gene set: condensed nuclear chromosome, centromeric region (GO:0000780)
Species: Caenorhabditis elegans
Database: WormEnrichr library Coexpression Predicted GO Cellular Component 2018
Set type: genes predicted for the term from their co-expression with genes already linked to it

Genes (46):
snfc-5, lin-54, hel-1, bub-3, lin-53, ska-1, dnj-23, pri-1, orc-5, rfc-3, ung-1, zen-4, lin-35, mrg-1, pcn-1, ran-1, rtfo-1, efl-1, mcm-3, rpb-3, wdr-5.1, kbp-2, cdk-1, cdl-1, dscc-1,
ndc-80, cyb-1, rpa-1, sut-6, ify-1, F56F11.4, mis-12, flh-1, act-2, dnj-11, rad-51, dsh-2, crn-1, hsr-9, parp-2, ctf-4, rnr-2, isw-1, fzy-1, set-1, nasp-2
